Relations of Saccharomyces cerevisiae NOP10 in curated interaction databases, through Pathway Commons

NOP10 interacts with GAR1 (IntAct/BioGRID) [PMID 9843512, 16554755, 18467557, 21893585, 22117216]; KRI1 (IntAct) [PMID 16554755]; KRR1 (IntAct) [PMID 16554755]; NAB2 (BioGRID) [PMID 19840948]; NAF1 (IntAct/BioGRID) [PMID 12242285, 15798213, 17612558, 18719252]; NHP2 (IntAct/BioGRID) [PMID 16554755, 18719252, 22085967, 22117216]; NOC4 (BioGRID) [PMID 29361028]; ORC1 (BioGRID) [PMID 20595233]; PEX5 (IntAct/BioGRID) [PMID 18467557]; RPF2 (IntAct/BioGRID) [PMID 21926967, 23788678]; SEN1 (IntAct) [PMID 18342605]; SHQ1 (IntAct/BioGRID) [PMID 22117216]; SLF1 (BioGRID) [PMID 22271760]; TERC (IntAct) [PMID 11160879]; TOM1 (BioGRID) [PMID 27552055].
NOP10 is affected by H/ACA box small nucleolar RNA (IntAct) [PMID 14681455].
NOP10 is in a complex with GAR1 (IntAct) [PMID 14681455]; NHP2 (IntAct) [PMID 14681455].